Organism: Caenorhabditis elegans
Source: WormEnrichr library GO Biological Process AutoRIF
Set type: genes linked to the term through PubMed papers that mention both

Genes (51):
- gon-2 (LSDAT_euk domain-containing protein;Transient receptor potential channel)
- chat-1 (CDC50 family protein chat-1)
- dnpp-1 (Aspartyl aminopeptidase)
- ykt-6 (synaptobrevin family protein)
- nex-4 (Annexin)
- gtl-1 (TRPM SLOG domain-containing protein)
- lin-5 (Spindle apparatus protein lin-5)
- acl-8 (Phospholipid/glycerol acyltransferase domain-containing protein)
- daf-16 (Forkhead box protein O)
- ced-7 (ABC transporter ced-7;ABC transporter domain-containing protein)
- age-1 (Phosphatidylinositol 3-kinase age-1)
- rme-4 (UDENN domain-containing protein)
- rab-35 (Ras-related protein Rab-35)
- tbc-10 (Rab-GAP TBC domain-containing protein)
- rab-5 (small monomeric GTPase)
- scrm-1 (Phospholipid scramblase)
- ced-2 (Cell death abnormality protein 2;SH3 domain-containing protein)
- csnk-1 (Casein kinase I gamma)
- pitp-1 (DDHD domain-containing protein)
- slcr-46.3 (Proton-coupled folate transporter)
- pssy-1 (Phosphatidylserine synthase)
- sand-1 (Vacuolar fusion protein MON1 homolog)
- mtm-6 (Phosphatidylinositol-3,5-bisphosphate 3-phosphatase MTMR6;phosphatidylinositol-3,5-bisphosphate 3-phosphatase)
- unc-108 (Ras-related protein Rab-2)
- acs-20 (long-chain-fatty-acid--CoA ligase)
- ppk-1 (PIPK domain-containing protein)
- daf-2 (Insulin-like receptor subunit beta;Protein kinase domain-containing protein;receptor protein-tyrosine kinase)
- ced-1 (Cell death abnormality protein 1)
- acl-9 (Phospholipid/glycerol acyltransferase domain-containing protein)
- T16G12.1 (Putative aminopeptidase-2)
- tat-1 (Phospholipid-transporting ATPase tat-1)
- acs-22 (Very long-chain fatty acid transport protein;long-chain-fatty-acid--CoA ligase)
- rme-1 (Dynamin-type G domain-containing protein)
- nex-1 (Annexin)
- flcn-1 (Folliculin;Folliculin DENN domain-containing protein;UDENN FLCN/SMCR8-type domain-containing protein)
- sdpn-1 (SH3 domain-containing protein)
- arf-6 (ADP-ribosylation factor 6)
- rab-7 (Ras-related protein Rab-7a)
- alx-1 (Apoptosis-linked gene 2-interacting protein X 1)
- gpr-1 (G-protein regulator 1)
- wah-1 (Pyr_redox_2 domain-containing protein)
- rab-10 (Ras-related protein Rab-10)
- ipla-1 (Intracellular phospholipase A1)
- fat-3 (Delta(6)-fatty-acid desaturase fat-3;Fatty acid desaturase domain-containing protein)
- ehbp-1 (EH domain-binding protein 1)
- bus-18 (Lysophosphatidylinositol acyltransferase 10)
- rabx-5 (Rab5 GDP/GTP exchange factor)
- ced-5 (Dedicator of cytokinesis protein 1)
- lbp-8 (Fatty acid-binding protein homolog 8)
- ced-8 (Cell death abnormality protein 8)
- mtm-9 (Myotubularin-related protein 9)

Set: phospholipid transport (GO:0015914)
